Sox18 (SRY (sex determining region Y)-box 18)
Mus musculus, TFLink, small-scale evidence

Targets (2):
- Oprm1 (opioid receptor, mu 1): inferred by curator [TRRUST]; PMID 21198637, 29087512, 11353810
- Prox1 (prospero homeobox 1): inferred by curator [TRRUST]; PMID 20360386, 29087512
